transaminase activity
Candida tropicalis MYA-3404, Gene Ontology annotations

Catalysis of the transfer of an amino group to an acceptor, usually a 2-oxo acid.

Identifier: GO:0008483
Synonyms: aminotransferase activity
Parent terms: is a transferase activity, transferring nitrogenous groups
Child terms with annotated genes: S-adenosyl-L-methionine:8-amino-7-oxononanoate transaminase activity (1); L-2-aminoadipate:2-oxoglutarate transaminase activity (3); amino acid transaminase activity (6)
Aspect: molecular function
Evidence codes: IEA electronic annotation

Genes annotated directly: enables, IEA (12):
- ARO8 (bifunctional 2-aminoadipate transaminase/aromatic-amino-acid:2-oxoglutarate transaminase)
- UGA1 (4-aminobutyrate transaminase)
- CAR2 (ornithine-oxo-acid transaminase)
- UGA11 (Uga11p)
- AAT1 (aspartate transaminase)
- CTRG_01471 (uncharacterized protein)
- ARG8 (acetylornithine transaminase)
- AAT21 (aspartate transaminase)
- CTRG_01469 (uncharacterized protein)
- CTRG_01470 (uncharacterized protein)
- CTRG_05854 (adenosylmethionine-8-amino-7-oxononanoate transaminase)
- AAT22 (Aat22p)

Further genes annotated to more specific terms (6):
ARO9, BAT21, BAT22, CTRG_03020, GFA1, HIS5
